Organism: Sus scrofa
Source: Gene Ontology annotations
Aspect: cellular component
Evidence codes: IBA biological aspect of ancestor; IEA electronic annotation

Genes annotated directly (1):
- RACGAP1 (Rac GTPase activating protein 1): part of, IBA; IEA

GO term: centralspindlin complex
A heterotetrameric protein complex playing a key role in the formation of the central spindle in mitosis. Made up of two molecules each of a mitotic kinesin (ZEN-4 in Caenorhabditis elegans or MKLP1 in mammals) and of two molecules each of a GTPase activating protein (GAP) factor (CYK-4 in Caenorhabditis elegans or MgcRacGAP in mammals).
Identifier: GO:0097149
Parent terms: is a intracellular protein-containing complex; part of mitotic spindle
